Organism: Homo sapiens
Source: Harmonizome dataset HMDB Metabolites of Enzymes
Set type: metabolite
Association: protein-metabolite associations by manual literature curation
Measurement: association by literature curation

Genes (34):
MTTP, CPT2, LIPA, CPT1B, SLC27A1, CPT1A, LIPF, PNLIPRP1, DGAT2, PNLIP, APOE, LIPG, APOA4, CES1, PNPLA3, P4HB, MOGAT3, PNPLA4, LIPE, CEL, LPL, APOC3, APOA5, LIPC, MGLL,
PLB1, APOA1, PNLIPRP2, DGAT1, MOGAT2, CETP, APOB, CD36, MOGAT1

Set: TG(24:1(15Z)/24:1(15Z)/20:5(5Z,8Z,11Z,14Z,17Z))
Link: http://www.hmdb.ca/metabolites/HMDB52153
